# granulomas

Organism: Homo sapiens
Source: Harmonizome dataset GeneRIF Biological Term Annotations
Set type: biological term
Association: gene-biological term associations from literature-supported statements describing functions of genes
Measurement: association by literature curation

Genes (34):
- TNFSF11 (TNF superfamily member 11)
- IL33 (interleukin 33)
- STAT1 (signal transducer and activator of transcription 1)
- NOD2 (nucleotide binding oligomerization domain containing 2)
- FLT1 (fms related receptor tyrosine kinase 1)
- ING4 (inhibitor of growth family member 4)
- NCF4 (neutrophil cytosolic factor 4)
- TNFRSF11B (TNF receptor superfamily member 11b)
- KRT7 (keratin 7)
- TNC (tenascin C)
- ATG4A (autophagy related 4A cysteine peptidase)
- MDK (midkine)
- PTHLH (parathyroid hormone like hormone)
- PTH1R (parathyroid hormone 1 receptor)
- CD274 (CD274 molecule)
- S100A8 (S100 calcium binding protein A8)
- VEGFA (vascular endothelial growth factor A)
- MMP9 (matrix metallopeptidase 9)
- CDKN1A (cyclin dependent kinase inhibitor 1A)
- ARG1 (arginase 1)
- IDO1 (indoleamine 2,3-dioxygenase 1)
- CTSK (cathepsin K)
- IL13 (interleukin 13)
- TLR9 (toll like receptor 9)
- CDH1 (cadherin 1)
- MMP1 (matrix metallopeptidase 1)
- S100A9 (S100 calcium binding protein A9)
- IL4 (interleukin 4)
- MSX1 (msh homeobox 1)
- HPSE (heparanase)
- USP6 (ubiquitin specific peptidase 6)
- TLR5 (toll like receptor 5)
- TLR1 (toll like receptor 1)
- HIF1A (hypoxia inducible factor 1 subunit alpha)
